Relations of Homo sapiens LZTS1 in curated interaction databases, through Pathway Commons

LZTS1 interacts with AFDN (BioGRID) [PMID 34079125]; AGTR1 (IntAct/BioGRID) [PMID 28298427]; AMOT (BioGRID) [PMID 32296183]; AP1M1 (IntAct/BioGRID) [PMID 32296183]; BYSL (IntAct/BioGRID) [PMID 32296183]; CARD9 (IntAct/BioGRID) [PMID 32296183]; CCDC102B (IntAct/BioGRID) [PMID 32296183]; CCDC120 (IntAct/BioGRID) [PMID 32296183]; CCDC13 (IntAct/BioGRID) [PMID 32296183]; CCDC187 (BioGRID) [PMID 32296183]; CCDC57 (IntAct/BioGRID) [PMID 32296183]; CCHCR1 (IntAct/BioGRID) [PMID 32296183]; CDC23 (IntAct/BioGRID) [PMID 32296183]; CDC25C (IntAct/HPRD) [PMID 17349584]; CDC37 (IntAct/BioGRID) [PMID 32296183]; CDC7 (IntAct/BioGRID) [PMID 32296183]; CDK1 (BioGRID/HPRD) [PMID 11504921]; CEP83 (IntAct/BioGRID) [PMID 32296183]; CKS1B (IntAct/BioGRID) [PMID 32296183]; COG2 (IntAct/BioGRID) [PMID 32296183]; COPB1 (IntAct/BioGRID) [PMID 32296183]; CWF19L2 (IntAct/BioGRID) [PMID 32296183]; DCAF4 (BioGRID) [PMID 30945288]; DDX6 (IntAct/BioGRID) [PMID 32296183]; DYRK1A (BioGRID) [PMID 30773093].
LZTS1 interacts with EEF1G (BioGRID/HPRD) [PMID 11504921]; ELOA (IntAct/BioGRID) [PMID 32296183]; ENKD1 (IntAct/BioGRID) [PMID 32296183]; EXOC8 (IntAct/BioGRID) [PMID 32296183]; FAM161A (IntAct/BioGRID) [PMID 32296183]; FAM161B (IntAct/BioGRID) [PMID 32296183]; FAM50B (IntAct/BioGRID) [PMID 32296183]; FAM81B (IntAct/BioGRID) [PMID 32296183]; FAM90A1 (IntAct/BioGRID) [PMID 32296183]; GARIN1B (IntAct/BioGRID) [PMID 32296183]; GAS8 (IntAct/BioGRID) [PMID 32296183]; GOLGA1 (IntAct/BioGRID) [PMID 32296183]; GPKOW (IntAct/BioGRID) [PMID 32296183]; HMGB2 (IntAct/BioGRID) [PMID 29721183]; IDO2 (IntAct/BioGRID) [PMID 32296183]; KANK2 (IntAct/BioGRID) [PMID 32296183]; KAT5 (IntAct/BioGRID) [PMID 32296183]; KAZN (IntAct/BioGRID) [PMID 32296183]; KDM1A (IntAct/BioGRID) [PMID 32296183]; KIF20A (BioGRID) [PMID 31586073]; KIF9 (IntAct/BioGRID) [PMID 32296183]; KIFC3 (IntAct/BioGRID) [PMID 32296183]; LENG1 (IntAct/BioGRID) [PMID 32296183]; LMNB2 (IntAct/BioGRID) [PMID 32296183]; LMO1 (IntAct/BioGRID) [PMID 32296183].
LZTS1 interacts with LMO2 (IntAct/BioGRID) [PMID 32296183]; LMO3 (IntAct/BioGRID) [PMID 32296183]; LMO4 (IntAct/BioGRID) [PMID 32296183]; LNX1 (IntAct/BioGRID) [PMID 32296183]; LSM2 (IntAct/BioGRID) [PMID 32296183]; LZTS2 (IntAct/BioGRID) [PMID 26186194, 28514442, 29395067, 33961781, 35271311]; MAPK9 (IntAct/BioGRID) [PMID 32296183]; MCRS1 (IntAct/BioGRID) [PMID 32296183]; METTL21A (IntAct/BioGRID) [PMID 32296183]; MFAP1 (IntAct/BioGRID) [PMID 32296183]; MID2 (IntAct/BioGRID) [PMID 32296183]; MTCL2 (IntAct/BioGRID) [PMID 32296183]; NEK6 (IntAct/BioGRID) [PMID 32296183]; NR3C1 (BioGRID) [PMID 31182584]; NTAQ1 (IntAct/BioGRID) [PMID 32296183]; PIBF1 (BioGRID) [PMID 32296183]; PICK1 (IntAct/BioGRID) [PMID 32296183]; PLEKHA7 (IntAct/BioGRID) [PMID 32296183]; POLR1C (IntAct/BioGRID) [PMID 32296183]; POLR3C (IntAct/BioGRID) [PMID 32296183]; PPP1R18 (IntAct/BioGRID) [PMID 32296183]; PRKAB2 (IntAct/BioGRID) [PMID 32296183]; PRKN (BioGRID) [PMID 35256949]; PRPF18 (IntAct/BioGRID) [PMID 32296183]; PRPF3 (IntAct/BioGRID) [PMID 32296183].
LZTS1 interacts with PSMA1 (IntAct/BioGRID) [PMID 32296183]; PSPC1 (IntAct/BioGRID) [PMID 32296183]; QARS1 (IntAct/BioGRID) [PMID 32296183]; RABIF (IntAct/BioGRID) [PMID 32296183]; RHOB (BioGRID) [PMID 34079125]; RHPN1 (IntAct/BioGRID) [PMID 32296183]; RSPH14 (IntAct/BioGRID) [PMID 32296183]; RUNX1T1 (IntAct/BioGRID) [PMID 32296183]; SCNM1 (IntAct/BioGRID) [PMID 32296183]; SGF29 (IntAct/BioGRID) [PMID 32296183]; SIPA1L2 (BioGRID) [PMID 33961781]; SLC7A6 (BioGRID) [PMID 35271311]; SOX2 (BioGRID) [PMID 34732716]; SPDYC (IntAct/BioGRID) [PMID 32296183]; SUFU (IntAct/BioGRID) [PMID 32296183]; SYT17 (IntAct/BioGRID) [PMID 32296183]; SYT6 (IntAct/BioGRID) [PMID 32296183]; SYTL4 (IntAct/BioGRID) [PMID 32296183]; TBC1D1 (IntAct/BioGRID) [PMID 32296183]; TBC1D7 (IntAct/BioGRID) [PMID 32296183]; TCEA2 (IntAct/BioGRID) [PMID 32296183]; TRIM67 (BioGRID) [PMID 36215168]; TSGA10 (IntAct/BioGRID) [PMID 32296183]; TSGA10IP (IntAct/BioGRID) [PMID 32296183]; TTC9C (IntAct/BioGRID) [PMID 32296183].
LZTS1 interacts with TXLNA (IntAct/BioGRID) [PMID 32296183]; TXLNB (IntAct/BioGRID) [PMID 32296183]; TXNDC9 (IntAct/BioGRID) [PMID 32296183]; UBASH3A (IntAct/BioGRID) [PMID 32296183]; UNC119 (IntAct/BioGRID) [PMID 28514442, 33961781]; ZGPAT (IntAct/BioGRID) [PMID 32296183]; ZMYND19 (IntAct/BioGRID) [PMID 32296183]; ZNF250 (IntAct/BioGRID) [PMID 32296183]; ZNF3 (IntAct/BioGRID) [PMID 32296183]; ZNF35 (IntAct/BioGRID) [PMID 32296183]; ZNF417 (IntAct/BioGRID) [PMID 32296183]; ZNF572 (IntAct/BioGRID) [PMID 32296183]; ZNF587 (IntAct/BioGRID) [PMID 32296183].